Organism: Homo sapiens
Source: Orphanet rare diseases and associated genes

Associated genes (2):
- DZIP1L (DAZ interacting zinc finger protein 1 like): disease-causing germline mutation(s) (loss of function), PMID:28530676
- PKHD1 (PKHD1 ciliary IPT domain containing fibrocystin/polyductin): disease-causing germline mutation(s) (loss of function), PMID:20301501

Disease: Autosomal recessive polycystic kidney disease
A rare, genetic hepatorenal fibrocystic syndrome characterized by cystic dilatation and ectasia of renal collecting tubules, and a ductal plate malformation of the liver resulting in congenital hepatic fibrosis. Clinical presentation, whilst typically in utero or at birth, is variable and in the most severe cases includes Potter-sequence, oligohydramnios, pulmonary hypoplasia, and massively enlarged echogenic kidneys.
Identifier: ORPHA:731
Parent terms: is a Genetic cystic renal disease; is a Genetic parenchymatous liver disease; is a Rare genetic disorder with obstructive azoospermia; is a Renal ciliopathy; is a Rare parenchymal liver disease; is a Rare disorder with obstructive azoospermia; is a Rare disorder potentially indicated for kidney transplant
